Organism: Mus musculus (genes given as human orthologs)
Source: Harmonizome dataset MPO Gene-Phenotype Associations
Set type: phenotype
Association: gene-phenotype associations from phenotyping studies of knockout mice
Measurement: association by various assays depending on phenotype

Genes (14):
FGL1, FGF21, MC3R, NOS3, MRAP2, OMA1, PLSCR3, LEP, FFAR4, ESR1, PPARGC1B, CES1, HDC, TBC1D4

Set: increased white fat cell size
increase in the size of fat cells with light coloration and few mitochondria (Mammalian Phenotype Ontology, MP_0009118)
Link: http://www.informatics.jax.org/searches/Phat.cgi?id=MP:0009118
